Compound: PNU-22394
Species: Homo sapiens
Database: Probes & Drugs

Targets (10):
- ADRA2A (adrenoceptor alpha 2A): biochemical pActivity 6.38
- ADRA2B (adrenoceptor alpha 2B): biochemical pActivity 6.38
- ADRA2C (adrenoceptor alpha 2C): biochemical pActivity 6.38
- ALOX15 (arachidonate 15-lipoxygenase): biochemical pActivity 4.4
- HSD17B10 (hydroxysteroid 17-beta dehydrogenase 10): biochemical pActivity 4.6
- HTR2A (5-hydroxytryptamine receptor 2A): biochemical pActivity 7.72; cellular pActivity 7.63
- HTR2C (5-hydroxytryptamine receptor 2C): biochemical pActivity 7.72; cellular pActivity 6.92
- KDM4E (lysine demethylase 4E): biochemical pActivity 4.45
- LEF: biochemical pActivity 5.3
- MAPK1 (mitogen-activated protein kinase 1): biochemical pActivity 4.45
